AC007740.1
Homo sapiens, miEAA, NPInter mature

microRNAs (4):
- hsa-miR-196b-3p
- hsa-miR-205-5p
- hsa-miR-4458
- hsa-miR-495-3p
